Organism: Mus musculus
Source: MSigDB 2026.2.Mm, GO biological process

Members (9):
Akap8l, Thoc5, Thoc2, Iws1, Setd2, Alkbh5, Wnk1, Nsun2, Hhex

Gene set: GOBP_REGULATION_OF_MRNA_EXPORT_FROM_NUCLEUS
regulation of mRNA export from nucleus
Exact source: GO:0010793
